# thrombocytopenia due to platelet alloimmunization

Organism: Drosophila melanogaster
Source: Alliance of Genome Resources disease annotations
Evidence codes: IEA electronic annotation

Associated genes (4):
- if (inflated): implicated via orthology, IEA based on ITGA2B (Hsa)
- ItgaPS4 (Integrin alphaPS4 subunit): implicated via orthology, IEA based on ITGA2 (Hsa)
- mys (myospheroid): implicated via orthology, IEA based on ITGB3 (Hsa)
- scb (scab): implicated via orthology, IEA based on ITGA2 (Hsa)

Identifier: DOID:1587
Synonyms: auto-immune thrombocytopenia; immune thrombocytopenia; thrombocytopenia due to immune destruction
Parent terms: is a thrombocytopenia
